GO term: negative regulation of myoblast proliferation
Species: Mus musculus
Database: Gene Ontology annotations
Description: Any process that stops, prevents or reduces the frequency, rate or extent of myoblast proliferation.
Identifier: GO:2000818
Parent terms: is a negative regulation of cell population proliferation; is a regulation of myoblast proliferation
Regulates: negatively regulates myoblast proliferation
Aspect: biological process
Evidence codes: IMP mutant phenotype; ISS sequence or structural similarity

Genes annotated directly (2):
- Mstn (myostatin): involved in, ISS
- Myod1 (myogenic differentiation 1): acts upstream of or within, IMP PMID:15890200
